Organism: Gallus gallus
Source: Gene Ontology annotations
Aspect: molecular function
Evidence codes: IBA biological aspect of ancestor; IEA electronic annotation

Genes annotated directly (2):
- LOC101750690: enables, IEA; IBA
- WARS (tryptophanyl-tRNA synthetase): enables, IEA; IBA

GO term: tryptophan-tRNA ligase activity
Catalysis of the reaction: ATP + L-tryptophan + tRNA(Trp) = AMP + diphosphate + L-tryptophanyl-tRNA(Trp).
Identifier: GO:0004830
Synonyms: tryptophanyl-tRNA synthetase activity
Parent terms: is a aminoacyl-tRNA ligase activity
